GO term: GDP-Man:Man(3)GlcNAc(2)-PP-Dol alpha-1,2-mannosyltransferase activity
Species: Saccharomyces cerevisiae S288C
Database: Gene Ontology annotations
Description: Catalysis of the reaction: an alpha-D-Man-(1->3)-[alpha-D-Man-(1->6)]-beta-D-Man-(1->4)-beta-D-GlcNAc-(1->4)-alpha-D-GlcNAc-diphospho-di-trans,poly-cis-dolichol + 2 GDP-alpha-D-mannose = an alpha-D-Man-(1->2)-alpha-D-Man-(1->2)-alpha-D-Man-(1->3)-[alpha-D-Man-(1->6)]-beta-D-Man-(1->4)-beta-D-GlcNAc-(1->4)-alpha-D-GlcNAc-diphospho-di-trans,poly-cis-dolichol + 2 GDP + 2 H+.
Identifier: GO:0004377
Parent terms: is a alpha-1,2-mannosyltransferase activity; is a GlcNAc(2)-PP-Dol mannosyltransferase activity
Aspect: molecular function
Evidence codes: EXP inferred from experiment; IBA biological aspect of ancestor; IDA direct assay; IEA electronic annotation

Genes annotated directly (1):
- ALG11 (alpha-1,2-mannosyltransferase ALG11): enables, IDA PMID:16878994; EXP PMID:19929855; IEA; IBA
